Organism: Rattus norvegicus
Source: Rat Genome Database disease ontology annotations
Evidence codes: ISO sequence orthology

Genes annotated directly (3):
- Mir155 (microRNA 155): disease progression, ISO PMID:28668836
- Mtus1 (microtubule associated scaffold protein 1): disease progression, ISO PMID:25885343
- Uchl1 (ubiquitin C-terminal hydrolase L1): ISO PMID:32120844

Disease: salivary gland adenoid cystic carcinoma
A salivary gland carcinoma that is characterized by a distinctive pattern in which abnormal nests or cords of epithelial cells surround and/or infiltrate ducts or glandular structures within the affected organ. These structures are typically filled with a mucous-like material or contain abnormal fibrous membranes.
Identifier: DOID:4866
Synonyms: adenoid cystic cancer
Parent terms: is a salivary gland carcinoma; is a adenoid cystic carcinoma
